Organism: Mus musculus
Source: Alliance of Genome Resources curated wild-type expression
Aspect: anatomical structure

Genes expressed here (7):
- Hoxa11 (homeobox A11): (TS19, RNA in situ) PMID:20043900
- Hoxd10 (homeobox D10): (TS19, RNA in situ) PMID:9342042
- Meis2 (Meis homeobox 2): (TS19, RNA in situ) PMID:20043900
- Mir140 (microRNA 140): (TS19, RNA in situ) PMID:16828749
- Mmp17 (matrix metallopeptidase 17): (TS19, knock-in reporter) PMID:28926609
- Runx2 (runt related transcription factor 2): (TS19, knock-in reporter) PMID:10072783; (TS19, RNA in situ) PMID:10072783
- Shox2 (SHOX homeobox 2): (TS19, RNA in situ) PMID:20043900

Further genes annotated to more specific terms (34):
Bmp4 Col2a1 Des Dkk1 Dlx5 Fgfr1 Fgfr2 Foxk1 Gdf5 Hand2 Hes6 Hoxa5 Id2 Ihh Lmx1b Ltbp1 Meis1 Myf5 Myod1 Myog Nes Papss2 Pdgfa Pitx2 Plpp3
Sox9 Tbx18 Wif1 Wnt11 Wnt4 Wnt7a Wnt9a Zeb1 Zic5

Structure: future arm
Identifier: EMAPA:17242
Parent terms: part of forelimb bud
Child terms with annotated genes: future arm ectoderm (3); future arm mesenchyme (35)
